# USP7

Organism: Homo sapiens
Source: Harmonizome dataset Hub Proteins Protein-Protein Interactions
Set type: hub protein
Association: protein-hub protein associations from aggregated protein-protein interaction data
Measurement: association by data aggregation

ubiquitin specific peptidase 7 (herpes virus-associated).  (NCBI Entrez Gene Database, 7874)

Genes (311):
ABCC1, ABCF1, ACSL5, ACTL6A, ACTR5, ACTR8, ADH1A, ADH1C, ADIRF, AHSA1, AHSA2P, AIF1, ANAPC5, APEX2, APOBEC3G, APPBP2, ARF4, ARFIP2, ARFRP1, ARIH1, ATP2C1, ATP6V1B1, BDH2, BNIP1, BRF1,
BTAF1, BTS1, BUB1B, BUB3, BYSL, CACNB3, CCL1, CCT2, CCT3, CCT4, CCT5, CCT6A, CCT7, CCT8, CDC14A, CDC16, CDC27, CDC42EP3, CDC45, CDC5L, CDKN1B, CHTF18, CLEC14A, CLPB, CNDP2,
CNOT1, CNOT3, COG5, COG8, COQ4, CORD1, CPA2, CSE1L, CTDSP1, CYP19A1, CYTH1, DCPS, DDX23, DEFA1, DHX15, DKC1, DNA2, DNAJB1, DNAJC2, DNM1, DPH1, DPM1, DUSP11, ECM1, EDC3,
EFNB1, EIF2AK4, ELP3, EMC8, ESF1, EXOC1, EXOC2, EXOC3, EXOC5, EXOC8, EXOSC10, FA2H, FAM43A, FAR1, FAU, FCP1, FPR1, FRS2, FTH1, FUT2, FUT2BP, GBP2, GCN1, GGA2, GID4,
GLI2, GLUD1, GPT2, GSX1, GTPBP4, HEATR1, HEMK2, HGH1, HIRA, HLA-DPB2, HMGB1, HMGB2, HSD17B7, HSPBP1, IBA57, ICE2, IDH2, IMP4, INO80, IPO5, KAT2A, KCNH2, KCNJ4, KDELR1, KIN,
KRI1, LAP3, LSG1, LSM12, LSM4, LUC7L, MAF1, MAML2, MBD5, MCHR1, MCM4, MCM5, MCM6, MDH1, MDN1, MED1, MED14, MED31, MLST8, MMS19, MORF4, MRPL10, MRPL16, MRPL22, MRPL9,
MSH2, MSH3, MSH6, MSMO1, MTF2, MYH11, MYO5A, NAA10, NABP1, NCBP1, NCOA4, NDC1, NDC80, NIP7, NMD3, NOB1, NOL6, NOP2, NOP58, NPLOC4, NPR1, NRDC, NRP1, NSMCE3, NTHL1,
NUBP1, NUP107, NUP188, OLA1, ORC1, ORC6, OTUB1, PAK1IP1, PCF11, PDB1, PDCD11, PDIA2, PDX1, PEX13, PEX19, PFKFB3, PHB2, PIM1, PIN4, PITX2, PLEKHB1, PMM1, POLR2B, PPAN, PPP4R3B,
PRPF19, PTCH2, PTK2B, PUM3, PWP1, PWP2, PYCR1, RAD21, RAD51, RAD54B, RBBP5, RBM22, RBM25, RCC1, RFC1, RFC4, RIC1, RO60, RPA2, RPF1, RPL13, RPL18A, RPL23A, RPL30, RPL35A,
RPL7A, RPN1, RPS5, RRN3, RRS1, RTF1, RTN1, RUVBL1, RUVBL2, SACM1L, SAE1, SAI1, SCARF2, SCO1, SEC24B, SEC63, SETD1A, SF3B1, SF3B3, SHQ1, SIL1, SIRT2, SKIC3, SKIC8, SLC13A4,
SLC1A2, SLC25A6, SMARCB1, SMARCC1, SMC3, SNX4, SPI1, SPSB1, SPTLC2, SRF, SRFBP1, SRP54, SRP68, SRP72, SRR, STIP1, STK24, STK3, SUPT5H, SURF4, SYS1, TAF2, TAF4, TAP2, TCERG1,
TCP1, TEAD2, TEX10, TGFBR2, TIPRL, TRAPPC3, TRIM21, TRMT44, TRPC3, TRUB1, TTI2, TXNL4A, TYW1, UBA1, UBP1, UGP2, ULK1, UPRT, UQCRB, URB1, USP18, USP7, UTP23, UTP6, UVRAG,
VCP, VPS41, VPS4A, VSX2, VTA1, WDR12, WDR46, WIPI1, XPO1, ZNF410, ZPR1

Link: http://www.ncbi.nlm.nih.gov/gene/7874
